Organism: Homo sapiens
Source: miEAA, MNDR precursor

microRNAs (4):
hsa-mir-200c hsa-mir-21 hsa-mir-34a hsa-mir-375

microRNA set: Oropharyngeal cancer
